Set: PMC9374162-mmc4.xls-KD Gene List Heatmap 235 genes-Gene Name AR
Species: Homo sapiens
Database: Enrichr library Rummagene transcription factors
Study: PMC9374162
Set type: gene sets mined from supplementary tables of open-access papers
Resource: https://rummagene.com/

Genes (203):
AADACL4, ABCA13, ABHD3, ABHD6, ABI3, ACTN2, ADGRG7, ADRA2C, ADRB1, ADRB3, AGR2, AMN1, APCDD1, APOH, ARTN, ARX, ASIC2, ATP5MC1, BAIAP3, BASP1, BEST1, C6, CACNB2, CAMK1G, CARD11,
CCK, CCND1, CDH23, CEACAM1, CEACAM21, CEACAM5, CEACAM6, CEACAM7, CER1, CGREF1, CHAT, CPB2, CPLX4, CSPG5, CYP2J2, CYP4F22, CYRIA, DAW1, DCDC2, DLG2, DLGAP1, DNAJC5G, DUSP26, ERICH5, ERN2,
ETV5, EZH2, FCGRT, FDX1, FEZF1, FGF14, FNBP1, GADL1, GFOD1, GIP, GLCE, GNA14, GNGT2, GOT1L1, GPR160, GPR174, GRP, GSTM1, GSTM3, GSTM4, GSTM5, GUCY2F, H1-3, H1-4, H2AC4,
H2AC8, H2BC5, H4C1, H4C11, H4C12, H4C13, H4C14, H4C15, H4C16, H4C2, H4C3, H4C4, H4C5, H4C6, H4C8, H4C9, HLF, HMGB1, HOOK1, HSD11B1, IGF2BP1, IRAG1, ITPRID1, JARID2, KCNA2,
KCNE3, KCNN1, KIF4A, KIF4B, KLF15, KLHL13, KMO, LIPI, LIPT2, LOXHD1, LRATD2, LRFN2, LRRC63, MAB21L3, MACROH2A2, MAPT, METTL24, MTERF1, MTHFS, MUC19, MYO16, MYOM2, NEUROD6, NKX2-2, NOS1AP,
NR1H4, NWD1, NXT2, OLFM1, OPCML, OR4E2, OTX2, PDE1B, PHOSPHO1, PLPP6, PNOC, POP1, POU3F1, PPP1R1A, PREX1, PRKCB, PRR5L, PRRT4, PSG1, PSG3, PSG4, PSG6, PSG7, PSG8, PSG9,
RAB3IL1, RASAL3, RAX, RBM11, RFC4, RHCG, RHOH, RIDA, RNF141, RNF182, RUBCNL, RUFY4, SCNN1G, SERPINB13, SH2D1B, SH3PXD2A, SKA3, SLAIN1, SLC17A7, SLC19A3, SLC24A3, SLC30A3, SLC35F3, SLFN11, SLFN12,
SLFN12L, SLFN13, SNF8, SORD, SOX6, SPATA13, SPATA6L, ST6GAL1, STEAP1, STEAP1B, STEAP2, SYT12, SYT6, TICRR, TMEM229A, TOX2, TPSAB1, TPSB2, TRMT9B, TRPM4, TSPAN8, UGT3A1, UGT3A2, UTS2, VAX1,
WWOX, YPEL5, ZRANB2
